Organism: Schizosaccharomyces pombe
Source: Gene Ontology annotations
Aspect: cellular component
Evidence codes: IBA biological aspect of ancestor; IEA electronic annotation; IPI physical interaction; ISO sequence orthology

Genes annotated directly (3):
- mcs6: part of, IPI with mcs2 PMID:8557037; IEA
- rad15: part of, ISO
- pmh1: part of, IEA; IBA

Genes annotated directly: part of, IBA (6):
ptr8, tfb1, tfb2, tfb4, tfb5, tfb6

Further genes annotated to more specific terms (2):
mcs2, ssl1

GO term: transcription factor TFIIH holo complex
A complex that is capable of kinase activity directed towards the C-terminal Domain (CTD) of the largest subunit of RNA polymerase II and is essential for initiation at RNA polymerase II promoters in vitro. It is composed of the core TFIIH complex and the TFIIK complex.
Identifier: GO:0005675
Synonyms: cyclin-dependent protein kinase activating kinase holoenzyme complex; holo TFIIH complex
Parent terms: is a nuclear cyclin-dependent protein kinase holoenzyme complex; is a carboxy-terminal domain protein kinase complex; is a RNA polymerase II transcription regulator complex; part of RNA polymerase II, holoenzyme
Child terms with annotated genes: core TFIIH complex portion of holo TFIIH complex (1); transcription factor TFIIK complex (3)
